Compound: Cephalochromin
Species: Homo sapiens
Database: DSigDB
Evidence: PubChem bioassay activity

Targets (57):
- ALPG (alkaline phosphatase, germ cell): EC50_Mean 21.1 uM
- ALPI (alkaline phosphatase, intestinal): EC50_Mean 21.7 uM
- ALPL (alkaline phosphatase, biomineralization associated): EC50_Mean 26.7 uM
- APAF1 (apoptotic peptidase activating factor 1)
- APOBEC3G (apolipoprotein B mRNA editing enzyme catalytic subunit 3G): Average IC50 0.41 uM
- APP (amyloid beta precursor protein)
- ARNT (aryl hydrocarbon receptor nuclear translocator)
- BAZ2B (bromodomain adjacent to zinc finger domain 2B): Potency 39.8107 uM
- BCL2L1 (BCL2 like 1)
- CFTR (CF transmembrane conductance regulator)
- DLD (dihydrolipoamide dehydrogenase)
- DNMT1 (DNA methyltransferase 1)
- EIF4H (eukaryotic translation initiation factor 4H)
- EPAS1 (endothelial PAS domain protein 1)
- FEN1 (flap structure-specific endonuclease 1): Potency 14.1254 uM
- GMNN (geminin DNA replication inhibitor): Potency 6.5131 uM
- GSTO1 (glutathione S-transferase omega 1)
- HTR5A (5-hydroxytryptamine receptor 5A)
- IDE (insulin degrading enzyme)
- IDH1 (isocitrate dehydrogenase (NADP(+)) 1): Potency 4.6109 uM
- L3MBTL1 (L3MBTL histone methyl-lysine binding protein 1): Potency 0.631 uM
- MC4R (melanocortin 4 receptor)
- MCL1 (MCL1 apoptosis regulator, BCL2 family member): IC50 1.4919 uM
- MDM2 (MDM2 proto-oncogene)
- MDM4 (MDM4 regulator of p53)
- MITF (melanocyte inducing transcription factor)
- MRGPRX1 (MAS related GPR family member X1)
- NFE2L2 (NFE2 like bZIP transcription factor 2): Potency 11.5821 uM
- NOD2 (nucleotide binding oligomerization domain containing 2)
- OPRD1 (opioid receptor delta 1)
- OPRM1 (opioid receptor mu 1)
- PABPC1 (poly(A) binding protein cytoplasmic 1)
- PAFAH1B2 (platelet activating factor acetylhydrolase 1b catalytic subunit 2)
- PAFAH1B3 (platelet activating factor acetylhydrolase 1b catalytic subunit 3)
- PAFAH2 (platelet activating factor acetylhydrolase 2)
- PLA2G7 (phospholipase A2 group VII)
- PLK1 (polo like kinase 1): Potency 26.6795 uM
- POLB (DNA polymerase beta): Potency 17.7828 uM
- POLH (DNA polymerase eta): Potency 10.0 uM
- POLI (DNA polymerase iota): Potency 1.122 uM
- PPP1CA (protein phosphatase 1 catalytic subunit alpha)
- PREPL (prolyl endopeptidase like)
- PTGER2 (prostaglandin E receptor 2)
- RBBP9 (RB binding protein 9, serine hydrolase)
- RIPK2 (receptor interacting serine/threonine kinase 2)
- SENP1 (SUMO specific peptidase 1)
- SENP8 (SUMO peptidase family member, NEDD8 specific)
- SLC12A5 (solute carrier family 12 member 5)
- SUMO1 (small ubiquitin like modifier 1)
- TACC3 (transforming acidic coiled-coil containing protein 3)
- TDP1 (tyrosyl-DNA phosphodiesterase 1): Potency 1.0323 uM; Potency 1.2995 uM
- TLR4 (toll like receptor 4)
- TNFRSF10B (TNF receptor superfamily member 10b)
- TUBB (tubulin beta class I)
- UCHL5 (ubiquitin C-terminal hydrolase L5)
- USP1 (ubiquitin specific peptidase 1): Potency 31.6228 uM
- VCP (valosin containing protein)
